ZNF90 (zinc finger protein 90)
Homo sapiens, ChEA3, Enrichr query co-occurrence library

Content: the 300 genes that most often appear with the factor in gene lists submitted for enrichment analysis

Co-occurring genes (296):
AURKB, ZNF486, ZNF93, CHEK2, ZNF85, HELLS, ZNF682, MYBL2, DNMT3B, TRIM71, ZNF737, DTL, ZNF681, SALL4, XRCC2, DEPDC1B, SLC2A3, ZNF626, LIN28A, EGR1, ZNF43, ZNF253, ATAD5, LRIG1, CENPF,
ZNF493, CHAF1A, TICRR, NELL2, ZNF738, SLC25A15, ZFP42, PMEL, DLGAP5, SKA3, ARHGAP42, ZNF649, ZNF732, ZNF100, MRPS7, ZNF208, MYCN, WDHD1, MKI67, ZNF257, NR6A1, GINS4, MCM3, GLDC, CECR2,
ZNF788P, CDCA7, GINS1, FANCA, CXCL10, BUB1B, RAD54L, BHLHE40, BLM, ZIC2, FZD9, DPPA4, NCOA3, IFITM1, USP44, BUB1, PIMREG, TTK, LIN28B, RRM2, PLK4, FGFR1, CDCA5, CDC6, MCM10,
UBE2C, HOOK1, PXDN, HMGB2, RNF125, ZNF107, ZNF141, ZNF850, L1TD1, PROM1, SEMA6A, KIF20B, UGT8, CCNA2, DDR2, PODXL, TOP2A, MAD2L1, MCM4, CXCR4, NUF2, CKS2, POU5F1, HJURP, ABCB1,
LHFPL3, TET1, PRIM1, DSCC1, KDR, PKMYT1, EXO1, HERC5, ZIC3, CD200, LMNB1, FANCD2, OIP5, MND1, GPRC5B, FAM111B, ZNF138, MRPL36, ESPL1, MSH2, HMGA1, PMAIP1, JARID2, PLK1, RTKN2,
BIRC5, CPVL, NANOG, FANCI, CENPU, MYO5C, CDC25A, ZNF431, CDT1, KIF2C, TACC3, CDK1, CLDN6, KIF11, RAD51AP1, ZNF492, BEND4, KIF15, SKA1, CA14, VSIG2, ZNF114, ZNF273, HOOK2, PRDM14,
CCDC150, VASH2, KIF5C, AIF1L, BRCA2, MCM7, ZIK1, MRPS12, ORC6, CCNB2, DDIAS, ZNF429, PTP4A3, TUBA4A, NUSAP1, CDH15, MCM5, CDCA2, ASPM, CENPE, GABRB3, ZWINT, ANXA1, GDF15, CPA4,
LCK, SLAIN1, ZSCAN10, SPC25, CLSPN, BRCA1, CCNB1, CTSV, CENPH, MSH6, SLCO4C1, IGF2BP1, TPX2, ANLN, SORL1, DDX25, CRABP1, GREB1, KIFC1, CXXC1, NFE2L3, POLK, ZNF506, RMI2, ZNF519,
UBE2T, SLC7A11, CDC20, GPR19, POLR1G, ERCC6L, ZNF876P, GPR160, IL7R, ZNF680, ZNF695, KIF14, VIM, KIT, SINHCAF, DLEC1, TRIML2, KIF4A, HMMR, SALL2, UGT3A2, ZNF675, NCAPH, HASPIN, POLR3G,
SMIM29, MCM6, LRP8, BCL11A, PRR11, ZFP36L2, SOX2, MELK, ALPL, ADD2, UNC5D, CRIPTO, CBX2, POLE2, CDC25C, GINS2, PTPRZ1, NUP210, CGNL1, ADGRV1, TUBB2B, PLAAT4, ELAVL2, FOXM1, KIF20A,
PCLAF, SYNE2, ARHGAP11A, E2F1, KIF23, PIF1, ACVR2B, GNG4, ZIC5, ESRG, KIF1A, SERPINB8, RAD51, AK5, NCAPG, CNTNAP2, GPC4, HEY2, FOS, PBK, THBS1, LRCH4, APOC1, RBPMS2, HMGB3,
PIM2, PTTG1, CNMD, KNTC1, CENPA, E2F8, GPM6B, SLC7A8, GTSE1, MX1, NASP, RBM47, RPLP0, CDCA3, CYP2S1, SHCBP1, TRAIP, CHEK1, OGDHL, CHAF1B, PLEKHG4B
